PCDH8 (Homo sapiens): relations recorded in curated interaction databases

PCDH8 interacts with BRK1 (IntAct) [PMID 24439376]; BTRC (IntAct/BioGRID) [PMID 21900206]; KIF14 (BioGRID) [PMID 31586073]; PBX1 (BIND) [PMID 12520008]; PBX2 (BIND) [PMID 12520008]; UBQLN4 (IntAct/BioGRID/HPRD) [PMID 16713569].